# resistance to chemicals: normal (D-serine)

Organism: Saccharomyces cerevisiae S288C
Source: Saccharomyces Genome Database phenotype annotations

Genes whose perturbation gives this phenotype (1):
- SRY1 (threo-3-hydroxy-L-aspartate ammonia-lyase SRY1): null, classical genetics PMID:12951240

Parent terms: is a resistance to chemicals: normal
